# muscle cell attachment variant

Organism: Caenorhabditis elegans
Source: WormBase phenotype annotations

Any variation in the connection of a cell whose principal function is to provide contractile forces with its neighboring cells or tissues compared to control.

Genes whose perturbation gives this phenotype (25):
- arx-4 (putative actin-related protein 2/3 complex subunit 2): (RNAi) WBPaper00046120
- atn-1 (Alpha-actinin, sarcomeric): (RNAi) WBPaper00046120
- azyx-1 (Alternative N-terminal open reading frame of ZYX-1): (RNAi) WBPaper00046120
- C04G6.4 (Protein TIC): (RNAi) WBPaper00046120
- daf-18 (Phosphatidylinositol 3,4,5-trisphosphate 3-phosphatase and dual-specificity protein phosphatase daf-18): (RNAi) WBPaper00046120
- erm-1 (Moesin/ezrin/radixin homolog 1): (RNAi) WBPaper00046120
- eva-1 (Protein eva-1;SUEL-type lectin domain-containing protein): (RNAi) WBPaper00046120
- F25H2.12 (Methyltransferase domain-containing protein): (RNAi) WBPaper00046120
- fem-2 (Protein phosphatase fem-2): (RNAi) WBPaper00046120
- gldi-9 (Actin interacting protein 3-like C-terminal domain-containing protein): (RNAi) WBPaper00046120
- mom-4 (Mitogen-activated protein kinase kinase kinase mom-4): (RNAi) WBPaper00046120
- mpk-1 (Mitogen-activated protein kinase mpk-1): (RNAi) WBPaper00046120
- pat-2 (Integrin alpha pat-2): (RNAi) WBPaper00046120
- pat-3 (Integrin beta pat-3): (RNAi) WBPaper00046120
- pat-4 (Integrin-linked protein kinase homolog pat-4): (RNAi) WBPaper00046120
- pat-6 (Paralyzed arrest at two-fold protein 6): (RNAi) WBPaper00046120
- pck-1 (Phosphoenolpyruvate carboxykinase): (RNAi) WBPaper00046120
- pkn-1 (protein kinase C): (RNAi) WBPaper00046120
- ppk-1 (PIPK domain-containing protein): (RNAi) WBPaper00046120
- tln-1 (FERM domain-containing protein;I/LWEQ domain-containing protein;Talin central domain-containing protein): (RNAi) WBPaper00046120
- tns-1 (Tensin homolog): (RNAi) WBPaper00046120
- unc-112 (Protein unc-112): (RNAi) WBPaper00046120
- unc-97 (LIM domain-containing protein unc-97): (RNAi) WBPaper00046120
- vab-10 (Calponin-homology (CH) domain-containing protein;GAR domain-containing protein;Microtubule-actin cross-linking factor 1;Nesprin-1;Spectrin beta chain): (RNAi) WBPaper00046120
- zyx-1 (Zyxin): (RNAi) WBPaper00046120

Identifier: WBPhenotype:0000716
Parent terms: is a muscle cell physiology variant
